CEACAM3 (Homo sapiens): relations recorded in curated interaction databases

CEACAM3 interacts with CEACAM1 (HPRD) [PMID 8018919]; CNIH3 (IntAct/BioGRID) [PMID 32296183]; CSNK1A1L (HPRD) [PMID 11708798]; NINJ1 (IntAct/BioGRID) [PMID 32296183]; NINJ2 (IntAct/BioGRID) [PMID 32296183]; PMP22 (IntAct/BioGRID) [PMID 32296183]; S100A8 (HPRD) [PMID 11708798]; SRC (HPRD) [PMID 11708798].